# MP:0004814 reduced linear vestibular evoked potential

Organism: Mus musculus
Source: Enrichr library MGI Mammalian Phenotype 2017
Set type: genes associated with a phenotype

Genes (12):
- Atp2b2 (ATPase, Ca++ transporting, plasma membrane 2)
- Clrn1 (clarin 1)
- Coch (cochlin)
- Espn (espin)
- Grid2 (glutamate receptor, ionotropic, delta 2)
- Myo6 (myosin VI)
- Mbp (myelin basic protein)
- Qki (quaking, KH domain containing RNA binding)
- Slc4a11 (solute carrier family 4, sodium bicarbonate transporter-like, member 11)
- Sptbn4 (spectrin beta, non-erythrocytic 4)
- Ush1g (USH1 protein network component sans)
- Wnt1 (WNT family member 1)
